Organism: Bos taurus
Source: Gene Ontology annotations
Aspect: biological process
Evidence codes: IBA biological aspect of ancestor

Genes annotated directly (3):
- AMOTL2 (angiomotin like 2): involved in, IBA
- AMOT (angiomotin): involved in, IBA
- AMOTL1 (angiomotin like 1): involved in, IBA

GO term: establishment of cell polarity involved in ameboidal cell migration
The specification and formation of anisotropic intracellular organization that contributes to the self-propelled directed movement of an ameboid cell.
Identifier: GO:0003365
Parent terms: is a establishment of cell polarity; part of ameboidal-type cell migration
